negative regulation of osteoclast differentiation (GO:0045671)
Rattus norvegicus, miEAA, GO Annotations indirect mature

microRNAs (1):
rno-miR-200a-3p
